Compounds and their targets, DrugCentral
Organism: Citrobacter freundii

aztreonam: Beta-lactamase (blaPER-2; pKi 5.7; enzyme)
cefoxitin: Beta-lactamase (blaPER-2; pKi 6.85; enzyme)
clavulanic acid: Beta-lactamase (blaPER-2; pIC50 7.17; enzyme)
imipenem: Beta-lactamase (blaPER-2; pKi 7.22; enzyme)
piperacillin: Beta-lactamase (blaPER-2; pKi 6.7; enzyme)
tazobactam: Beta-lactamase (ampC; pIC50 6.03; enzyme)
tazobactam: Beta-lactamase (blaPER-2; pIC50 7.02; enzyme)
